toll-like receptor pathway
Homo sapiens, Harmonizome dataset Biocarta Pathways

Link: http://cgap.nci.nih.gov/Pathways/BioCarta/h_tollPathway
Set type: pathway
Association: protein-pathway associations from curated pathways
Measurement: association by literature curation

Genes (35):
MAP2K3, MAP3K7, IRAK1, MYD88, NFKBIA, RELA, IKBKG, CHUK, MAP2K6, TLR7, PPARA, MAP3K14, TLR4, MAP3K1, MAP2K4, TAB2, JUN, TLR9, MAPK14, TAB1, CD14, MAPK8, TRAF6, LY96, FOS,
IKBKB, TOLLIP, TIRAP, ECSIT, ELK1, TLR2, EIF2AK2, TLR3, PGLYRP1, TLR6
